microRNA set: regulation of transcriptional start site selection at RNA polymerase II promoter (GO:0001178)
Species: Mus musculus
Database: miEAA, GO Annotations indirect mature

microRNAs (13):
mmu-miR-105, mmu-miR-150-5p, mmu-miR-1971, mmu-miR-1981-5p, mmu-miR-291a-3p, mmu-miR-294-3p, mmu-miR-295-3p, mmu-miR-302a-3p, mmu-miR-302b-3p, mmu-miR-302d-3p, mmu-miR-3110-5p, mmu-miR-5125, mmu-miR-5127
